Organism: Caenorhabditis elegans
Source: Alliance of Genome Resources curated wild-type expression

Genes expressed here (35):
- alx-1 (Apoptosis-linked gene 2-interacting protein X 1): (Nematoda Life Stage, in situ reporter) PMID:16236769
- cdf-1 (Cation diffusion facilitator family protein 1;Zinc transporter 1): (Nematoda Life Stage, in situ reporter) PMID:12015965
- ceh-20 (Homeobox protein ceh-20): (Nematoda Life Stage, in situ reporter) PMID:17084835
- cki-2 (Cyclin-dependent kinase inhibitor domain-containing protein): (Nematoda Life Stage, in situ reporter) PMID:19597327
- cwn-2 (Protein Wnt-2): (Nematoda Life Stage, in situ reporter) PMID:16930586
- dab-1 (PID domain-containing protein): (Nematoda Life Stage, in situ reporter) PMID:14630941
- daf-12 (Nuclear hormone receptor HR3;Nuclear hormone receptor family member daf-12): (Nematoda Life Stage, in situ reporter) PMID:10859169
- ddb-1 (DNA damage-binding protein 1): (Nematoda Life Stage, in situ reporter) PMID:17145765
- dep-1 (Receptor-type tyrosine-protein phosphatase dep-1): (Nematoda Life Stage, in situ reporter) PMID:15901674
- dre-1 (F-box domain-containing protein;F-box protein dre-1): (Nematoda Life Stage, in situ reporter) PMID:17336909
- ect-2 (Protein ECT2): (Nematoda Life Stage, in situ reporter) PMID:16170304
- egl-17 (uncharacterized protein): (Nematoda Life Stage, in situ reporter) PMID:9463355
- egl-18 (Putative transcription factor egl-18): (Nematoda Life Stage, in situ reporter) PMID:14975731; (Nematoda Life Stage, in situ reporter) PMID:12399309
- eor-1 (C2H2-type domain-containing protein;Zinc finger protein): (Nematoda Life Stage, in situ reporter) PMID:12130541
- eor-2 (EOR-2): (Nematoda Life Stage, in situ reporter) PMID:12130541
- eps-8 (SAM domain-containing protein;SH3 domain-containing protein): (Nematoda Life Stage, in situ reporter) PMID:16688213; (Nematoda Life Stage, immunohistochemistry) PMID:16688213
- let-765 (Protein strawberry notch homolog): (Nematoda Life Stage, in situ reporter) PMID:20230814
- lin-11 (Protein lin-11): (Nematoda Life Stage, in situ reporter) PMID:12736204
- lin-12 (lin-12/Notch intracellular domain): (Nematoda Life Stage, in situ reporter) PMID:9671583; (Nematoda Life Stage, in situ reporter) PMID:8647389
- lin-25 (Protein lin-25): (Nematoda Life Stage, immunohistochemistry) PMID:9806929
- lin-36 (Protein lin-36): (Nematoda Life Stage, in situ reporter) PMID:10393123
- lst-5 (C2H2-type domain-containing protein): (Nematoda Life Stage, in situ reporter) PMID:28041904
- mab-5 (Homeobox protein mab-5): (Nematoda Life Stage, immunohistochemistry) PMID:8103754
- mir-61 (ncRNA): (Nematoda Life Stage, in situ reporter) PMID:16239437; (Nematoda Life Stage, in situ reporter) PMID:19235721
- mir-84 (ncRNA): (Nematoda Life Stage, in situ reporter) PMID:15766527
- mom-2 (Protein mom-2): (Nematoda Life Stage, in situ reporter) PMID:16930586
- nlp-26 (Neuropeptide-Like Protein): (L2 larva Ce, in situ reporter) PMID:32439759; (L3 larva Ce, in situ reporter) PMID:32439759
- plx-1 (Sema domain-containing protein): (Nematoda Life Stage, in situ reporter) PMID:15936335; (Nematoda Life Stage, in situ reporter) PMID:11959816
- pop-1 (Protein pop-1): (Nematoda Life Stage, immunohistochemistry) PMID:15649465
- sel-2 (Putative neurobeachin homolog): (Nematoda Life Stage, in situ reporter) PMID:17215302
- smp-1 (Sema domain-containing protein;Semaphorin-1A): (Nematoda Life Stage, in situ reporter) PMID:15936335
- sur-2 (Mediator of RNA polymerase II transcription subunit 23): (Nematoda Life Stage, in situ reporter) PMID:7557379
- sys-1 (Beta-catenin homolog sys-1): (Nematoda Life Stage, in situ reporter) PMID:18724937
- vang-1 (Vang-like protein): (Nematoda Life Stage, in situ reporter) PMID:18724937
- vav-1 (Protein vav;Protein vav-1): (Nematoda Life Stage, in situ reporter) PMID:16239437

Structure: P7.pa
cell, anterior descendent of P7.p
Identifier: WBbt:0006983
Parent terms: is a post-embryonic cell
